microRNA set: positive regulation of cardiac epithelial to mesenchymal transition (GO:0062043)
Species: Rattus norvegicus
Database: miEAA, GO Annotations indirect mature

microRNAs (4):
rno-miR-200a-3p, rno-miR-34a-3p, rno-miR-34a-5p, rno-miR-652-3p
